GO term: ATG2-ATG18 complex
Species: Saccharomyces cerevisiae S288C
Database: Gene Ontology annotations
Description: A protein complex essential for autophagy during nutrient deprivation, a catabolic process that sequesters undesired cellular material into autophagosomes for delivery to lysosomes for degradation. Contributes to nutrition homeostasis and damage control in eukaryotic cells. Functions at a late step of autophagosome formation for efficient completion of sequestration, probably through facilitating recruitment of ATG8-phosphatidylethanolamine (PE) to the preautophagosomal structure (PAS) and/or its protection from deconjugation by ATG4. Composed of ATG2 and ATG18 in Saccharomyces cerevisiae.
Identifier: GO:0062079
Parent terms: is a membrane protein complex; part of phagophore assembly site membrane
Aspect: cellular component
Evidence codes: IPI physical interaction

Genes annotated directly (2):
- ATG18 (phosphoinositide binding protein ATG18): part of, IPI with ATG2 PMID:17295840
- ATG2 (Atg2p): part of, IPI with ATG18 PMID:17295840
